# CYTOR (cytoskeleton regulator RNA)

Organism: Homo sapiens
Source: LncTarD

Positively regulated targets (29):
- MCL1 (MCL1 apoptosis regulator, BCL2 family member): Ovary adenocarcinoma, ceRNA(miR-125b), apoptosis process(-); PMID 31896236
- ERBB4 (erb-b2 receptor tyrosine kinase 4): Colon cancer, ceRNA(miR-193a-3p), chemoresistance(+);AKT signaling pathway(-); PMID 27633443
- NOTCH1 (notch receptor 1): Colorectal cancer, ceRNA(miR-139-5p), cell proliferation(+);cell migration(+);cell invasion(+); PMID 31896236
- NRP1 (neuropilin 1): Colorectal cancer, ceRNA(miR-206), epithelial to mesenchymal transition(+);cancer progression(+);cell growth(+); PMID 29956750
- MKI67 (marker of proliferation Ki-67): Infantile hemangioma, cell proliferation(+);AKT/mTOR signaling pathway(+);Notch signaling pathway(+); PMID 30851338
- FYN (FYN proto-oncogene, Src family tyrosine kinase): Esophagus squamous cell carcinoma, ceRNA(miR-153-3p), cell proliferation(+);apoptosis process(-); Esophagus squamous cell carcinoma, ceRNA(miR-153-3p), cell proliferation(+);colony formation(+);apoptosis process(-); PMID 31896236, 30784933
- PIK3CA (phosphatidylinositol-4,5-bisphosphate 3-kinase catalytic subunit alpha): Hepatocellular carcinoma, ceRNA(miR-139), cancer progression(+); PMID 31954697
- PTMA (prothymosin alpha): Non-small cell lung cancer, ceRNA(miR-20), prognosis; PMID 34558643
- HIF1A (hypoxia inducible factor 1 subunit alpha): Gallbladder cancer, ceRNA(miR-138), cell metastasis(+);epithelial to mesenchymal transition(+); PMID 28077595
- RAB10 (RAB10, member RAS oncogene family): Gastric cancer, ceRNA(miR-103), cell invasion(+);cell migration(+);apoptosis process(-); PMID 34110382
- YAP1 (Yes1 associated transcriptional regulator): Retinoblastoma, ceRNA(miR-613), cell proliferation(+);cell invasion(+);apoptosis process(+);cell autophagy(-);chemoresistance(-); PMID 32541644
- MIR195 (microRNA 195): Lung non-small cell carcinoma, sponge, cell proliferation(+);cell migration(+);cell invasion(+);cell radiosensitivity(-); PMID 30487160
- CDK14 (cyclin dependent kinase 14): Osteosarcoma, ceRNA(miR-1182), cell proliferation(+);cell migration(+);cell invasion(+); Osteosarcoma, ceRNA(miR-1182), cell proliferation(+);cell migration(+); PMID 30600185, 31896236
- CTNNB1 (catenin beta 1): Urinary bladder cancer, WNT/beta-catenin signaling pathway(+); PMID 31896236
- FEZF1 (FEZ family zinc finger 1): Malignant glioma, ceRNA(miR-103a-3p), cancer progression(+); PMID 28651608
- EGFR (epidermal growth factor receptor): Esophagus squamous cell carcinoma, ceRNA, cell growth(+); PMID 27966444, 30223861
- CD164 (CD164 molecule): Malignant glioma, ceRNA(miR-613), apoptosis process(-);cell viability(+);cell migration(+);cell invasion(+);PI3K/AKT signaling pathway(-); PMID 32726126
- CCND1 (cyclin D1): Lung cancer, ceRNA(miR-193b), cell cycle(+); PMID 30289508
- PRKAA1 (protein kinase AMP-activated catalytic subunit alpha 1): Gastric cancer, ceRNA(miR-139-5p), glucose metabolic process(+); PMID 29156518
- SERPINE1 (serpin family E member 1): Colon cancer, ceRNA(miR-378a-5p), epithelial to mesenchymal transition(+); PMID 34224332
- TPD52 (tumor protein D52): Hemangioma, ceRNA(miR-139-5p), cell viability(+);cell migration(+);cell invasion(+); PMID 31542613
- DNMT1 (DNA methyltransferase 1): Breast cancer, interact with protein, cell proliferation(+);cell invasion(+); PMID 31896236
- CDK13 (cyclin dependent kinase 13): Hepatocellular carcinoma, ceRNA(miR-26b-5p), cancer progression(+); PMID 31297882
- HOXA1 (homeobox A1): Cervical cancer, ceRNA(miR-216b-5p), cell proliferation(+); PMID 31114990
- FOXM1 (forkhead box M1): Rheumatoid arthritis, cell proliferation(+);apoptosis process(+);WNT/beta-catenin signaling pathway(+); PMID 31854447
- CDK9 (cyclin dependent kinase 9): Acute myeloid leukemia, ceRNA(miR-150-6p), cell proliferation(+);apoptosis process(-); PMID 30707636
- SIRT2 (sirtuin 2): Gastric cancer, ceRNA(miR-138), cell growth(+);apoptosis process(-); PMID 34697541
- ETS1 (ETS proto-oncogene 1, transcription factor): Gastric adenocarcinoma, ceRNA(miR-193b-3p), cell proliferation(+);cell migration(+); Gastric cancer, ceRNA(miR-193b-3p), cancer progression(+);cell proliferation(+);cell migration(+);cell invasion(+); PMID 31896236, 30404587
- BMI1 (BMI1 proto-oncogene, polycomb ring finger): Malignant glioma, ceRNA(miR-16), cell proliferation(+);cell invasion(+); PMID 29669323

Negatively regulated targets (8):
- BRCA1 (BRCA1 DNA repair associated): Triple-receptor negative breast cancer, DNA methylation, tumorigenesis(+); PMID 29156515
- CDKN2A (cyclin dependent kinase inhibitor 2A): Gastric cancer, histone modification, cell cycle(+); PMID 26799422
- CDKN2B (cyclin dependent kinase inhibitor 2B): Gastric cancer, histone modification, cell cycle(+); PMID 26799422
- IL24 (interleukin 24): Lung adenocarcinoma, histone modification, cell proliferation(+); PMID 28109288
- MIR107 (microRNA 107): Glioblastoma, sponge, cancer progression(+);cell proliferation(+);cell invasion(+); PMID 29671226
- MIR497 (microRNA 497): Multiple myeloma, sponge, cancer progression(+); PMID 30272368
- MMP9 (matrix metallopeptidase 9): Retinoblastoma, cell proliferation(+);apoptosis process(-);cell invasion(+); PMID 29922070
- PTEN (phosphatase and tensin homolog): Triple-receptor negative breast cancer, DNA methylation, tumorigenesis(+); Triple-negative breast cancer, ubiquitination, cancer progression(+); PMID 29156515, 30594392

Targets reported both ways (1):
- BCL2 (BCL2 apoptosis regulator): Retinoblastoma, cell proliferation(+);apoptosis process(-);cell invasion(+); Gastric cancer, interact with protein, cell cycle(+);cell invasion(+);cell migration(+);apoptosis process(-); PMID 29922070, 30304559

Targets, other relation (1):
- EZH2 (enhancer of zeste 2 polycomb repressive complex 2 subunit): Lung adenocarcinoma, interact with protein, cell proliferation(+); Gastric cancer, interact with protein, cell cycle(+); PMID 28109288, 26799422
